purine nucleotide catabolic process
Rattus norvegicus, Gene Ontology annotations

The chemical reactions and pathways resulting in the breakdown of a purine nucleotide, a compound consisting of nucleoside (a purine base linked to a deoxyribose or ribose sugar) esterified with a phosphate group at either the 3' or 5'-hydroxyl group of the sugar.

Identifier: GO:0006195
Synonyms: purine nucleotide breakdown; purine nucleotide catabolism; purine nucleotide degradation
Parent terms: is a purine nucleotide metabolic process; is a nucleotide catabolic process; is a purine-containing compound catabolic process
Child terms with annotated genes: NADP+ catabolic process (2); purine ribonucleotide catabolic process (100); purine deoxyribonucleotide catabolic process (15); NAD+ catabolic process (7)
Aspect: biological process
Evidence codes: IEA electronic annotation; ISO sequence orthology

Genes annotated directly (2):
- Dnph1 (2'-deoxynucleoside 5'-phosphate N-hydrolase 1): involved in, IEA
- Nudt15 (nudix hydrolase 15): involved in, ISO

Further genes annotated to more specific terms (109):
Eno4, Gapdhs, Nudt16, Itpa, Ucp2, Pklr, Fabp1, Pde2a, Nt5c, Hk2, LOC134480898, Pkml1, Bcl2l13, Foxk2, Gapdhl2, LOC120101714, Pgam2, Parp14, Gda, Hkdc1, Tpi1l1, Pde1a, Ampd3, Pfkp, Hint1l2,
Pfkfb3, Pnp, Eno2, Bpgm, Pgk1, Pde4d, Aldoart2, Enpp1, Hk1, LOC120096209, Gapdhl3, Pfkfb4, Lipa, Aldoa, Pfkfb2, Pde9a, Foxk1, Mir100hgl, Urah, Xdh, Aldob, Pde10a, Pde4c, Nt5e, Gapdh,
Tpi1, Pde4a, Galt, Mttp, Nudt9, Pgk1l1, LOC134481589, Pde7a, Pgam1, Hint1, Aldoc, Tpi1l2, Nt5c1b, Pde5a, Entpd4, LOC246267, Nudt12, Gpi, Samhd1, Pde4b, Hprt1, LOC108352348, AC110981.1, Sarm1, Entpd1,
LOC134480667, ENSRNOG00000063421, Pkm, Eno1, Nudt18, LOC134483923, Art2b, AABR07071101.1, Nt5c2, Nudt17, Pgk2, Pfkm, Eno3, Adpgk, Nt5c1a, ENSRNOG00000066746, Nt5m, Mfsd8, Galk1, Pde8b, AABR07028748.1, Nnmt, Aox1, Pfkl, Urad,
Gapdhl10, Hspa12a, Gck, Col6a1, Ada, Gnat1, Pfkfb1, Fkrp, Hk3
